Organism: Candida dubliniensis CD36
Source: Gene Ontology annotations
Aspect: biological process
Evidence codes: IEA electronic annotation

Genes annotated directly (3):
- CD36_34910 (phosphatidylinositol-3-phosphate-binding ubiquitin-protein ligase): acts upstream of or within, IEA
- CD36_60090 (mRNA-binding ubiquitin-specific protease): acts upstream of or within, IEA
- YUH2 (Yuh2p): acts upstream of or within, IEA

GO term: cytoplasm protein quality control by the ubiquitin-proteasome system
The chemical reactions and pathways resulting in the breakdown of misfolded proteins in the cytoplasm, which are targeted to cytoplasmic proteasomes for degradation.
Identifier: GO:0071629
Synonyms: cytoplasm-associated proteasomal ubiquitin-dependent protein breakdown; cytoplasm-associated proteasomal ubiquitin-dependent protein catabolism; cytoplasm-associated proteasomal ubiquitin-dependent protein degradation; ubiquitin-dependent catabolism of misfolded proteins by cytoplasm-associated proteasome
Parent terms: is a proteasome-mediated ubiquitin-dependent protein catabolic process; is a cytoplasm protein quality control; part of cellular response to misfolded protein
